Fibroblast, Artery
Mus musculus, CellMarker 2.0

Cell Ontology: CL:0000057
Papers: Arterial Sca1 + Vascular Stem Cells Generate De Novo Smooth Muscle for Artery Repair and Regeneration. Cell stem cell 2019 (PMID 31883835) | Single-Cell Genomics Reveals a Novel Cell State During Smooth Muscle Cell Phenotypic Switching and Potential Therapeutic Targets for Atherosclerosis in Mouse and Human. Circulation 2020 (PMID 32962412)
Tissue: Artery
Condition: normal

Marker genes (10):
- Igfbp5 (insulin-like growth factor binding protein 5): experiment (PMID 31883835)
- Serpina3n (serine (or cysteine) peptidase inhibitor, clade A, member 3N): experiment (PMID 31883835)
- Atl1 (atlastin GTPase 1): reported as Fsp1; experiment (PMID 32962412)
- Col1a1 (collagen, type I, alpha 1): experiment (PMID 32962412)
- Vim (vimentin): experiment (PMID 32962412)
- Pdgfra (platelet derived growth factor receptor, alpha polypeptide): experiment (PMID 31883835)
- Col3a1 (collagen, type III, alpha 1): experiment (PMID 32962412)
- Fn1 (fibronectin 1): experiment (PMID 32962412)
- Pomc (pro-opiomelanocortin-alpha): reported as Clip; experiment (PMID 31883835)
- Tnc (tenascin C): experiment (PMID 32962412)
